# general transcription initiation factor activity

Organism: Macaca mulatta
Source: Gene Ontology annotations
Aspect: molecular function
Evidence codes: IBA biological aspect of ancestor; IEA electronic annotation

A molecular function required for core promoter activity that mediates the assembly of the RNA polymerase holoenzyme at promoter DNA to form the pre-initiation complex (PIC). General transcription factors (GTFs) bind to and open promoter DNA, initiate RNA synthesis and stimulate the escape of the polymerase from the promoter. Not all subunits of the general transcription factor are necessarily present at all promoters to initiate transcription. GTFs act at each promoter, although the exact subunit composition at individual promoters may vary.

Genes annotated directly (2):
- DR1 (down-regulator of transcription 1): enables, IEA
- TBPL1 (TATA-box binding protein like 1): enables, IBA

Further genes annotated to more specific terms (48):
A0A1D5Q9P6, A0A1D5RDF2, AK6, BRF1, BRF2, CCNH, DRAP1, F7HPQ7, F7HPQ9, GTF2A1, GTF2A2, GTF2B, GTF2E1, GTF2E2, GTF2F2, GTF2H2, GTF2H3, GTF2H4, GTF3C1, GTF3C2, GTF3C3, GTF3C4, GTF3C5, GTF3C6, PRRX1,
RRN3, SNAPC2, SNAPC4, SNAPC5, TAF1, TAF10, TAF11, TAF12, TAF1C, TAF1L, TAF2, TAF4, TAF4B, TAF5, TAF6, TAF6L, TAF7, TAF7L, TAF9, TAF9B, TBP, TBPL2, UBTF

Identifier: GO:0140223
Synonyms: basal transcription factor activity; general transcription factor activity; GTF activity
Parent terms: is a molecular_function
Child terms with annotated genes: RNA polymerase III general transcription initiation factor activity (10); RNA polymerase I general transcription initiation factor activity (4); RNA polymerase II general transcription initiation factor activity (39)
